Organism: Caenorhabditis elegans
Source: GTRD 18.06 (part 3 of 3)
Method: at least one ChIP-seq meta-cluster of the factor in the promoter, -1000 to +100 bp from the transcription start site

Bound genes, continued:
R74.7, R74.8, rab-1, rab-11.1, rab-18, rab-3, rab-39, rab-5, rab-7, rab-8, rabi-1, rabn-5, rabr-1, rabx-5, rack-1, rad-23, rad-50, rad-51, rad-54.L, rad-54.L2, rad-8, rae-1, ragc-1, ral-1, ran-1,
ran-3, ran-4, ran-5, ras-2, rbbp-5, rbc-1, rbc-2, rbd-1, rbf-1, rbg-1, rbg-2, rbg-3, rbm-12, rbm-25, rbm-26, rbm-28, rbm-3.1, rbm-3.2, rbm-39, rbm-42, rbm-5, rbm-7, rbmx-2, rbpl-1, rbr-2,
rbx-1, rbx-2, rcat-1, rcor-1, rcq-5, rde-1, rde-10, rde-12, rde-2, rde-3, rde-4, rde-8, rec-1, rec-8, reps-1, rer-1, rfc-1, rfc-2, rfc-4, rfgp-1, rfgp-2, rfl-1, rfp-1, rft-2, rga-1,
rga-2, rga-3, rga-4, rga-8, rgef-1, rgr-1, rgs-1, rgs-4, rgs-5, rha-1, rha-2, rheb-1, rhy-1, rib-2, ribo-1, ric-19, ric-3, ric-7, rict-1, rif-1.1, rig-6, rike-1, ril-1, ril-2, rilp-1,
rin-1, riok-1, riok-2, rme-1, rme-4, rme-6, rme-8, rmh-2, rml-5, rncs-1, rnf-1, rnf-121, rnh-2, rnp-2, rnp-5, rnp-6, rnr-1, rocf-1, rod-1, rog-1, rom-4, rom-5, romo-1, rop-1, row-1,
rpa-1, rpa-2, rpac-19, rpap-2, rpb-10, rpb-11, rpb-12, rpb-3, rpb-4, rpb-5, rpb-6, rpb-7, rpb-8, rpc-1, rpi-2, rpia-1, rpl-10a, rpl-10L, rpl-11.1, rpl-11.2, rpl-12, rpl-13, rpl-14, rpl-15, rpl-17,
rpl-18, rpl-18A, rpl-19, rpl-21, rpl-22, rpl-23, rpl-23A.2, rpl-24, rpl-26, rpl-27A, rpl-28, rpl-29, rpl-3, rpl-30, rpl-31, rpl-32, rpl-34, rpl-35, rpl-35A, rpl-36, rpl-36A, rpl-37.1, rpl-37A, rpl-38, rpl-39,
rpl-4, rpl-41.1, rpl-41.2, rpl-42, rpl-5, rpl-6, rpl-7, rpl-7A, rpl-8, rpl-9, rplp-0, rplp-2.1, rplp-2.2, rpn-1, rpn-11, rpn-12, rpn-13, rpn-2, rpn-3, rpn-5, rpn-6.1, rpn-7, rpn-8, rpn-9, rpoa-1,
rpoa-12, rpoa-2, rpr-1, rps-10, rps-11, rps-12, rps-13, rps-14, rps-15, rps-15A, rps-17, rps-18, rps-19, rps-2, rps-20, rps-21, rps-23, rps-24, rps-25, rps-26, rps-27, rps-27A, rps-28, rps-29, rps-3,
rps-3A, rps-4, rps-5, rps-6, rps-7, rps-8, rps-9, rpsa-1, rpt-1, rpt-2, rpt-3, rpt-4, rpt-5, rpt-6, rpy-1, rrf-2, rrf-3, rrp-1, rrp-8, rrsr-1, rsa-1, rsa-2, rsd-2, rsd-3, rskd-1,
rskn-1, rskn-2, rsl-24D1, rsp-1, rsp-2, rsp-3, rsp-5, rsp-6, rsp-7, rsp-8, rsr-1, rsr-2, rsu-1, rtcb-1, rte-1, rte-2, rte-4, rtfo-1, rtw-6, rund-1, ruvb-1, ruvb-2, sac-2, sacm-1L, saeg-2,
sahd-1, sam-4, sams-3, san-1, sap-140, saps-1, sar-1, sars-1, sars-2, sas-4, sas-5, sas-6, sas-7, sav-1, sax-1, sax-2, sax-7, sbt-1, sca-1, scav-3, scc-1, scc-2, scc-3, scd-1, scl-2,
scm-1, sco-1, scpl-1, scpl-3, scpr-1, scyl-1, sdc-1, sdc-2, sdc-3, sde-2, sdha-1, sdha-2, sdhb-1, sdhd-1, sds-22, sdz-1, sdz-35, sec-12, sec-15, sec-16A.1, sec-16A.2, sec-22, sec-23, sec-24.1, sec-3,
sec-31, sec-5, sec-61.A, sec-61.B, sec-61.G, sec-62, seip-1, sek-3, sel-1, sel-10, sel-2, sel-5, sel-9, selt-1.1, sem-5, sep-1, serp-1.1, serp-1.2, serr-1, set-10, set-16, set-17, set-2, set-21, set-26,
set-3, set-4, set-6, set-9, sftb-1, sftb-2, sftb-6, sftd-3, sfxn-1.2, sfxn-5, sgn-1, sgt-1, shc-1, shk-1, sike-1, simr-1, sin-3, sip-1, sir-2.1, sir-2.2, ska-1, ska-3, skih-2, skpt-1, skr-1,
skr-16, slc-25A32, slc-25A42, slc-25A46, slc-30A5, slc-30A9, slc-36.1, slc-36.4, slc-46A, sld-2, slmp-1, slr-2, slrp-1, sls-2.1, sls-2.13, sls-2.14, sls-2.15, sls-2.16, sls-2.17, sls-2.18, sls-2.19, sls-2.2, sls-2.3, sls-2.4, sls-2.5,
sls-2.6, sls-2.8, sls-2.9, sluh-7, sly-1, sma-10, sma-2, sma-3, smap-1, smc-3, smc-4, smc-5, smc-6, smcl-1, smcr-8, smg-1, smg-2, smg-5, smg-8, smgl-1, smgl-2, smi-1, smk-1, smn-1, smo-1,
smp-2, smr-1, smrd-1, sms-2, sms-3, smu-1, smu-2, smy-2, smy-3, smy-4, sna-1, sna-2, sna-3, snap-1, snb-1, snf-10, snf-11, snf-6, snfc-5, snn-1, snpc-1.1, snpc-1.4, snpc-3.4, snpc-4, snpn-1,
snr-1, snr-2, snr-3, snr-4, snr-5, snr-6, snr-7, snrp-3, snrp-40.1, snt-2, snt-4, snu-13, snu-23, snu-66, snx-1, snx-13, snx-3, snx-6, sod-1, sod-2, sod-4, sop-2, sop-3, sor-3, sorf-1,
sox-2, spas-1, spat-1, spat-2, spat-3, spc-1, spcs-1, spcs-2, spd-1, spd-2, spd-5, spdl-1, spds-1, spe-17, spe-39, spe-46, spe-48, spe-6, spe-9, spg-7, spgt-1, sphk-1, spig-12, spig-16, spig-18,
spin-4, spk-1, spl-2, spn-4, spo-11, spop-1, spot-1, spp-10, spp-14, spp-3, spp-5, spr-1, spr-2, spr-4, spt-16, spt-5, sptf-1, sptl-3, sqd-1, sql-1, sqrd-1, sqv-1, sqv-3, sqv-4, sqv-6,
srbc-5, srbc-58, srd-35, srd-4, srd-6, srdf-3, sre-23, srf-3, srg-19, srh-16, srh-17, srh-170, srh-2, srh-267, srh-269, srh-64, srh-89, sri-19, sri-38, sri-39, sri-5, srlf-1, srlf-7, srm-3, srp-7,
srpa-68, srpa-72, srpr-1.1, srpr-1.2, srpr-2.1, srpr-2.2, srr-10, srrt-1, srx-89, srz-42, srz-62, srz-97, ssb-1, ssl-1, ssp-28, ssup-72, sta-1, sta-2, stam-1, stau-1, stc-1, sti-1, stip-1, stl-1, stn-1,
sto-4, str-12, str-253, strl-1, strm-1, stt-3, suca-1, sucg-1, sucl-1, sucl-2, suco-1, suds-3, suf-1, sulp-8, suox-1, sup-1, sup-17, sup-35, sup-39, sup-46, sup-5, sup-6, sup-7, sup-9, supr-1,
sur-2, sut-2, sut-6, svh-2, swan-1, swd-2.2, swp-1, sws-1, swsn-1, swsn-2.2, swsn-3, swsn-4, swsn-6, swsn-7, swsn-9, swt-1, swt-4, syd-2, syf-1, syf-2, syf-3, sym-3, sym-4, symk-1, syp-2,
syp-3, syp-4, sys-1, syx-5, szy-20, T01B10.10, T01B10.9, T01B4.7, T01B4.t1, T01B6.8, T01B7.5, T01C3.2, T01C8.9, T01G1.2, T01G1.6, T01G1.7, T01H3.3, T01H3.7, T01H3.8, T02C12.8, T02E1.2, T02E1.9, T03A1.5, T03D3.5, T03E6.13,
T03E6.t1, T03F1.12, T03F7.10, T03F7.11, T03F7.14, T03F7.15, T03F7.8, T03G11.12, T03G6.5, T03G6.t1, T04A8.17, T04A8.8, T04C10.7, T04C10.8, T04C12.11, T04C12.16, T04C12.18, T04C12.22, T04C12.24, T04C12.27, T04C12.29, T04C12.31, T04C9.11, T04C9.12, T04D3.5,
T04D3.t2, T04D3.t4, T04F8.2, T04G9.6, T05A12.3, T05A12.4, T05A6.10, T05A8.9, T05B11.10, T05D4.2, T05G5.1, T05H10.1, T05H4.16, T06C12.16, T06D8.11, T06D8.17, T06D8.9, T06E4.16, T06E6.1, T06E8.2, T06E8.4, T06E8.6, T06F4.5, T06F4.7, T06G6.13,
T06G6.15, T06H11.17, T06H11.18, T06H11.t2, T07A9.12, T07A9.15, T07D3.12, T07D4.2, T07D4.5, T07E3.4, T07F10.3, T07F8.4, T07H6.t2, T08B2.13, T08B2.4, T08B2.t1, T08B6.64, T08G11.9, T08G5.11, T08G5.18, T08G5.3, T09A5.15, T09A5.16, T09A5.18, T09A5.4,
T09B4.2, T09B4.3, T09B4.8, T09B4.t1, T09B4.t2, T09B9.4, T09F3.2, T09F3.4, T09F3.6, T10B10.11, T10B10.4, T10B10.t1, T10B10.t2, T10B11.6, T10B5.13, T10B5.3, T10B5.4, T10B9.11, T10B9.12, T10C6.15, T10D4.6, T10E9.2, T10E9.8, T10G3.1, T11F1.10,
T11G6.2, T11G6.4, T11G6.5, T12A7.12, T12A7.2, T12A7.6, T12A7.9, T12B5.16, T12D8.5, T12D8.9, T12E12.44, T12G3.11, T12G3.2, T13C5.6, T13F2.6, T13H2.6, T13H2.8, T13H2.9, T13H5.1, T14B1.1, T14B4.14, T14B4.15, T14B4.17, T14B4.3, T14B4.8,
T14B4.t1, T14F9.13, T14F9.16, T14F9.19, T14F9.2, T14F9.20, T14F9.t1, T14G11.1, T14G8.3, T15B12.t1, T15B7.15, T16G1.18, T16G1.9, T18D3.1, T18D3.9, T18D3.t1, T19A5.13, T19A5.8, T19A6.1, T19B4.5, T19B4.8, T19C3.11, T19C4.11, T19C4.16, T19C4.5,
T19E7.25, T19E7.26, T19E7.29, T19F4.6, T19H12.2, T20B12.12, T20B12.3, T20D4.11, T20D4.13, T20F10.2, T20F7.1, T20G5.16, T21B10.3, T21B10.4, T21B4.18, T21B4.19, T21B4.t1, T21E3.2, T21G5.7, T22A3.11, T22A3.t1, T22B7.7, T22C1.1, T22C1.11, T22C1.12,
T22C1.17, T22C1.5, T22C8.3, T22E5.10, T22E5.6, T22F3.2, T22F3.t2, T22F7.t1, T22G5.3, T23B12.14, T23B12.6, T23F1.8, T23F1.9, T23F1.t2, T23F11.10, T23F6.3, T23G11.11, T23G11.12, T23G11.7, T23G4.127, T23G4.2, T23H2.3, T23H4.t1, T24A11.7, T24A11.8,
T24B8.12, T24B8.19, T24B8.22, T24B8.23, T24B8.7, T24D1.6, T24E12.13, T24G10.2, T24H10.1, T24H10.11, T24H10.4, T24H7.6, T25C12.6, T25C12.7, T25D1.t1, T25D3.5, T25D3.8, T25E4.3, T25E4.t1, T25G3.1, T25G3.3, T26A5.10, T26A8.4, T26A8.6, T26C11.10,
T26C11.4, T26C11.9, T26C11.t1, T26E3.13, T26E3.4, T26G10.1, T26H10.5, T27A1.1, T27A3.12, T27A3.9, T27A8.8, T27D1.4, T27D12.10, T27D12.8, T27E9.2, T27F2.6, T27F7.8, T28A11.16, T28A11.2, T28B11.1, T28B11.12, T28B11.13, T28B11.14, T28B11.17, T28B11.18,
T28B11.20, T28B11.22, T28B4.14, T28B4.t1, T28B8.1, T28C12.8, T28C6.7, T28C6.8, T28D6.10, T28D6.13, T28D6.15, T28D6.5, T28D6.6, T28D9.1, T28D9.11, T28D9.13, T28F2.1, T28F2.2, T28F2.t1, T28F3.5, T28F4.1, T28H10.2, taap-1, tac-1, tads-1,
taf-10, taf-11.1, taf-11.3, taf-12, taf-3, taf-4, taf-6.2, taf-7.2, taf-8, tag-10, tag-123, tag-124, tag-131, tag-151, tag-196, tag-243, tag-266, tag-267, tag-280, tag-281, tag-294, tag-296, tag-30, tag-322, tag-325,
tag-335, tag-340, tag-342, tag-353, tag-51, tag-52, tag-65, tag-72, tag-77, tag-96, tank-1, tap-1, tars-1, tasp-1, tat-1, tatn-1, tba-2, tbb-1, tbc-1, tbc-11, tbc-14, tbc-18, tbc-20, tbc-3, tbc-6,
tbcb-1, tbcc-1, tbcd-1, tbck-1, tbg-1, tbx-2, tcab-1, tcer-1, tctn-1, tdo-2, tdp-1, tdpt-1, teg-1, teg-4, ten-1, tent-5, tex-2, tfg-1, tftc-1, tgn-38, tgs-1, thoc-2, thoc-3, thoc-5, thoc-7,
thum-1, tiar-1, tiar-2, tif-1A, tig-2, tim-1, timm-17B.1, timm-23, tin-13, tin-44, tin-9.1, tin-9.2, tipn-1, tir-1, tkt-1, tlf-1, tlp-1, tmbi-4, tmed-1, tmed-10, tmed-3, tmem-107, tmem-131, tmem-132, tmem-184,
tns-1, toc-1, toca-1, toe-1, toe-2, tofu-1, tofu-5, tofu-6, tom-1, tomm-20, tomm-40, tomm-7, tomm-70, top-2, tos-1, tost-1, tpa-1, tpan-1, tpp-2, tra-4, tram-1, trap-1, trap-2, trap-3, trap-4,
tre-1, tres-1, tric-1B.2, trm-1, trm-2A, trm-61A, trmt-10A, trpp-10, trpp-6, trpp-9, trr-1, trxr-1, try-3, try-5, tsfm-1, tsn-1, tsp-2, tsp-21, tspo-1, tsr-2, ttb-1, ttc-36, ttc-37, ttc-4, ttc-5,
ttc-7, ttll-4, ttm-1, ttr-17, ttr-36, ttr-41, ttr-45, ttr-47, ttr-6, tts-1, tts-2, ttx-1, ttx-7, tub-2, tufm-1, tufm-2, twf-2, twk-10, twk-13, twk-2, twk-25, twk-43, twk-5, txbp-3, txdc-15,
txdc-9, txt-13, txt-14, txt-18, txt-19, tyms-1, tyr-3, uaf-2, uba-1, uba-2, uba-5, ubc-12, ubc-18, ubc-19, ubc-20, ubc-21, ubc-22, ubc-25, ubc-3, ubc-6, ubc-7, ubc-9, ubh-2, ubh-4, ubl-5,
ubq-1, ubq-2, ubql-1, ubr-4, ubr-5, ubxn-1, ubxn-2, ubxn-3, ubxn-4, ubxn-6, ucr-1, ucr-2.1, ucr-2.2, uev-1, ufbp-1, ufc-1, ufd-1, ufd-2, ufd-3, ufm-1, uggt-1, ugt-12, ugt-13, ugt-19, ugt-20,
ugt-26, ugt-58, ugt-62, ugt-64, ugtp-1, ulp-2, umps-1, unc-1, unc-108, unc-11, unc-112, unc-115, unc-116, unc-119, unc-120, unc-130, unc-132, unc-14, unc-15, unc-16, unc-18, unc-23, unc-24, unc-26, unc-30,
unc-33, unc-36, unc-37, unc-38, unc-40, unc-42, unc-45, unc-50, unc-59, unc-60, unc-61, unc-62, unc-69, unc-73, unc-76, unc-80, unc-85, unc-86, unc-89, unc-94, unc-98, uncp-18, ung-1, upb-1, upp-1,
uri-1, urm-1, use-1, usip-1, uso-1, usp-14, usp-3, usp-33, usp-39, usp-4, usp-46, usp-48, usp-5, usp28, utp-20, utx-1, uvs-1, vab-10, vab-19, vab-3, vab-7, vang-1, vars-1, VB0393L.2, vbh-1,
VC5.2, vdac-1, vem-1, VF15C11L.1, VF23B12L.1, vha-1, vha-10, vha-12, vha-13, vha-14, vha-15, vha-16, vha-17, vha-19, vha-3, vha-8, vha-9, vhp-1, vig-1, viln-1, vkmt-1, vnut-1, vpr-1, vps-15, vps-2,
vps-20, vps-24, vps-25, vps-26, vps-28, vps-32.1, vps-33.1, vps-33.2, vps-35, vps-36, vps-37, vps-39, vps-4, vps-45, vps-50, vps-51, vps-52, vps-60, vps-72, vtip-1, VW02B12L.2, VW02B12L.t1, vwa-8, W01A8.2, W01A8.8,
W01C8.13, W01C8.5, W01C9.6, W01D2.3, W01D2.7, W01D2.8, W01D2.9, W01G7.4, W01H2.11, W01H2.7, W02A2.9, W02B3.3, W02B3.8, W02B8.11, W02B8.12, W02C12.4, W02D3.4, W02D9.2, W02F12.4, W02G9.7, W02G9.t2, W02H3.t1, W02H5.11, W02H5.17, W02H5.2,
W03A5.2, W03B1.17, W03B1.5, W03B1.9, W03C9.11, W03C9.5, W03C9.9, W03C9.t1, W03F8.4, W03F9.1, W03F9.2, W03G11.t1, W03H9.2, W04A8.1, W04A8.2, W04A8.6, W04B5.3, W04B5.5, W04C9.2, W04C9.4, W04C9.6, W04D2.10, W04D2.11, W04D2.12, W04D2.14,
W04D2.4, W04D2.7, W05B2.8, W05B5.1, W05H12.1, W05H12.4, W05H7.1, W05H9.4, W06A7.12, W06A7.8, W06B11.7, W06B11.8, W06H8.10, W06H8.12, W06H8.15, W06H8.17, W06H8.5, W06H8.6, W06H8.9, W07E6.5, W08A12.2, W08E12.7, W08E3.4, W08F4.3, W08G11.6,
W09B6.4, W09C5.1, W09D6.5, W09D6.t1, W09D6.t2, W09G10.t1, W09G10.t2, W09G10.t3, W09G3.7, W09G3.8, W10C8.14, W10C8.4, W10C8.8, W10D9.3, W10G11.t1, W10G11.t2, wac-1.1, wago-4, wah-1, wapl-1, WBGene00010429, WBGene00014038, WBGene00016041, WBGene00017915, WBGene00017953,
WBGene00019359, WBGene00021803, WBGene00195249, wbp-11, wbp-4, wdfy-3, wdr-20, wdr-23, wdr-46, wdr-48, wdr-5.1, wdr-5.2, wdr-5.3, wdr-60, wee-1.3, wht-3, wht-7, wip-1, wrb-1, wrm-1, wrt-3, wshc-2, wshc-4, wts-1, wve-1,
wwp-1, xbp-1, xbx-3, xbx-6, xbx-9, xnd-1, xnp-1, xpa-1, xpb-1, xpo-1, xpo-2, xpo-3, xpo-7, xrep-4, Y102A11A.9, Y104H12A.t1, Y104H12D.2, Y105C5A.1268, Y105C5A.1272, Y105C5A.1274, Y105C5A.13, Y105C5B.1415, Y105C5B.19, Y105C5B.5, Y105C5B.t1,
Y105C5B.t4, Y105E8A.2, Y105E8A.20, Y105E8A.40, Y105E8B.14, Y105E8B.15, Y105E8B.7, Y106G6D.5, Y106G6D.8, Y106G6E.7, Y106G6G.2, Y106G6H.16, Y110A2AL.t2, Y110A2AR.1, Y110A7A.9, Y111B2A.1, Y111B2A.12, Y111B2A.2, Y111B2A.25, Y111B2A.32, Y111B2A.33, Y111B2A.34, Y116A8A.10, Y116A8C.30, Y116A8C.50,
Y116A8C.9, Y116F11A.8, Y116F11A.9, Y116F11A.t1, Y119C1A.1, Y119C1B.10, Y119D3B.12, Y11D7A.10, Y17D7B.10, Y17D7B.7, Y17D7C.3, Y17G7B.12, Y17G7B.18, Y17G7B.24, Y17G7B.25, Y17G9B.2, Y17G9B.5, Y17G9B.8, Y18D10A.3, Y18D10A.4, Y20F4.11, Y20F4.8, Y22D7AL.10, Y22D7AL.17, Y22D7AL.19,
Y22D7AL.6, Y22D7AL.t4, Y22D7AR.2, Y23H5A.9, Y23H5B.10, Y23H5B.7, Y24D9A.10, Y24D9A.6, Y24D9A.7, Y24D9A.9, Y24F12A.1, Y25C1A.8, Y25C1A.t1, Y25C1A.t2, Y26E6A.2, Y32B12B.2, Y32G9A.13, Y32G9A.2, Y32H12A.8, Y34B4A.15, Y34B4A.2, Y34B4A.7, Y34D9A.3, Y34D9A.8, Y37A1B.330,
Y37A1B.331, Y37A1B.332, Y37A1B.333, Y37A1B.334, Y37A1B.335, Y37A1B.336, Y37A1B.337, Y37A1B.t1, Y37B11A.3, Y37B11A.5, Y37D8A.4, Y37E11AL.3, Y37E11AM.2, Y37E11B.1, Y37E11B.11, Y37E11B.16, Y37E11B.5, Y37E11B.6, Y37E11B.7, Y37E11C.3, Y37E3.20, Y37E3.21, Y37E3.22, Y37E3.27, Y37E3.29,
Y37F4.1, Y37F4.11, Y37F4.6, Y37F4.7, Y38A10A.10, Y38A10A.7, Y38A10A.8, Y38C1AA.1, Y38C1BA.1, Y38E10A.22, Y38E10A.24, Y38E10A.30, Y38E10A.31, Y38E10A.33, Y38E10A.t1, Y38F2AL.10, Y38F2AL.12, Y38F2AL.8, Y38F2AR.14, Y38F2AR.16, Y38F2AR.17, Y38H6C.9, Y38H8A.10, Y39A1A.2, Y39A1A.21,
Y39A1A.22, Y39A1A.28, Y39A1A.29, Y39A1A.t1, Y39A3CL.3, Y39A3CL.4, Y39A3CL.7, Y39B6A.13, Y39B6A.3, Y39B6A.34, Y39B6A.37, Y39B6A.43, Y39B6A.5, Y39B6A.70, Y39B6A.71, Y39B6A.74, Y39B6A.75, Y39B6A.82, Y39B6A.t9, Y39C12A.9, Y39E4B.10, Y39E4B.6, Y39G10AR.11, Y39G10AR.24, Y39G10AR.26,
Y39G10AR.9, Y39G8B.1, Y39G8B.12, Y39G8B.2, Y40B1B.7, Y40C5A.16, Y40C5A.17, Y41C4A.11, Y41C4A.17, Y41C4A.23, Y41C4A.24, Y41C4A.9, Y41D4A.3, Y41D4A.4, Y41D4A.6, Y41D4A.7, Y41D4B.4, Y41E3.1, Y41E3.459, Y41E3.7, Y41E3.8, Y42H9AR.1, Y42H9AR.4, Y43D4A.t2, Y43E12A.6,
Y43F4A.5, Y43F4A.6, Y43F4A.t1, Y43F4B.10, Y43F8B.2, Y43F8C.13, Y43F8C.22, Y43F8C.3, Y43F8C.7, Y43F8C.t6, Y44A6C.1, Y44A6C.3, Y44A6C.4, Y44E3A.1, Y45F10D.7, Y45G12B.2, Y45G5AM.11, Y46E12BL.2, Y46E12BL.9, Y46G5A.18, Y46G5A.40, Y47D3A.1, Y47D3A.14, Y47D3A.32, Y47G6A.14,
Y47G6A.3, Y47G7B.2, Y47H9C.14, Y47H9C.8, Y48A6B.3, Y48A6C.4, Y48B6A.18, Y48B6A.21, Y48B6A.23, Y48C3A.20, Y48C3A.25, Y48G10A.2, Y48G1A.1, Y48G1A.7, Y48G1C.12, Y48G1C.8, Y48G8AL.13, Y48G8AL.17, Y48G8AL.18, Y48G8AL.19, Y48G9A.17, Y48G9A.18, Y49A10A.2, Y49E10.16, Y49E10.21,
Y49E10.32, Y49E10.34, Y49E10.36, Y49E10.t1, Y49F6B.16, Y49F6B.17, Y49F6B.2, Y49F6B.8, Y49F6C.8, Y4C6B.1, Y4C6B.3, Y4C6B.7, Y4C6B.t1, Y50D4A.1, Y50D4A.4, Y50D4A.5, Y50D4C.10, Y50D4C.5, Y50D4C.8, Y50D4C.9, Y50D7A.8, Y51A2D.28, Y51H4A.939, Y51H7BR.9, Y51H7BR.t1,
Y51H7C.3, Y51H7C.7, Y52B11A.10, Y52B11A.19, Y52B11A.3, Y53C10A.1, Y53C10A.17, Y53C10A.18, Y53C10A.6, Y53C12A.11, Y53C12A.12, Y53C12A.3, Y53C12A.t1, Y53C12B.1, Y53C12B.7, Y53F4B.11, Y53F4B.19, Y53F4B.39, Y53F4B.45, Y53F4B.47, Y53F4B.48, Y53F4B.51, Y53F4B.54, Y53F4B.9, Y53G8AM.8,
Y53G8AR.10, Y53G8AR.6, Y53G8AR.8, Y53G8B.2, Y53G8B.t4, Y53G8B.t5, Y53H1B.2, Y54E10A.10, Y54E10A.11, Y54E10BR.2, Y54E2A.4, Y54E2A.8, Y54E5A.5, Y54E5B.2, Y54F10AL.1, Y54F10BM.12, Y54F10BM.13, Y54F10BM.9, Y54G11A.17, Y54G11A.2, Y54G11A.7, Y54G2A.26, Y54G2A.40, Y54G2A.44, Y54G2A.45,
Y54G2A.58, Y54G2A.61, Y54G2A.63, Y54G2A.67, Y54G2A.70, Y54G2A.t3, Y54G2A.t5, Y54G9A.17, Y54G9A.7, Y55B1AR.2, Y55D9A.2, Y55F3AM.13, Y55F3AM.9, Y55F3AR.2, Y55F3BR.1, Y55F3BR.15, Y55F3BR.16, Y55F3BR.17, Y55F3BR.19, Y55F3BR.6, Y55F3BR.9, Y55F3BR.t1, Y56A3A.31, Y56A3A.33, Y57A10A.13,
Y57A10A.14, Y57A10A.29, Y57A10A.38, Y57A10A.40, Y57E12AL.1, Y57E12AL.6, Y57G11C.1135, Y57G11C.1136, Y57G11C.1146, Y57G11C.22, Y57G11C.3, Y57G11C.33, Y57G11C.5, Y57G7A.1, Y58A7A.3, Y58A7A.5, Y59A8B.12, Y59A8B.21, Y59A8B.24, Y59A8B.37, Y59C2A.2, Y59C2A.3, Y59C2A.4, Y59E1B.5, Y59E1B.t2,
Y59E9AL.36, Y59H11AR.6, Y5F2A.3, Y61A9LA.10, Y61A9LA.12, Y61A9LA.3, Y62E10A.20, Y62F5A.12, Y65A5A.t2, Y65A5A.t3, Y65B4A.8, Y65B4BR.10, Y66A7AL.2, Y66A7AL.3, Y66D12A.10, Y66D12A.21, Y66D12A.28, Y66D12A.29, Y66D12A.7, Y66D12A.t1, Y67A10A.14, Y67D2.2, Y67D2.5, Y67D2.t3, Y67D8C.16,
Y67H2A.10, Y67H2A.2, Y69A2AR.1, Y69A2AR.18, Y69A2AR.28, Y69A2AR.39, Y69A2AR.41, Y69A2AR.t2, Y69E1A.11, Y69E1A.12, Y69E1A.15, Y69E1A.5, Y69E1A.9, Y69H2.7, Y71A12B.18, Y71A12B.30, Y71A12B.31, Y71D11A.7, Y71F9AL.19, Y71F9AL.21, Y71F9AL.9, Y71F9AM.7, Y71F9AR.2, Y71F9B.1, Y71F9B.21,
Y71F9B.6, Y71G12A.4, Y71G12B.10, Y71G12B.13, Y71G12B.30, Y71G12B.35, Y71G12B.37, Y71G12B.44, Y71H2AM.20, Y71H2AM.3, Y71H2AM.6, Y71H2AM.t1, Y71H2B.8, Y71H9A.9, Y73B3A.1, Y73B3A.18, Y73B3A.20, Y73B3A.23, Y73B3A.30, Y73B6BL.280, Y73B6BL.282, Y73B6BL.283, Y73B6BL.284, Y73B6BL.29, Y73B6BL.t1,
Y73C8B.1, Y73C8B.2, Y73C8B.3, Y73C8B.5, Y73C8B.9, Y73E7A.1, Y73E7A.6, Y73F8A.1160, Y73F8A.1162, Y73F8A.1173, Y73F8A.26, Y73F8A.5, Y74C9A.6, Y75B12B.11, Y75B12B.12, Y75B12B.16, Y75B8A.18, Y75B8A.19, Y75B8A.23, Y75B8A.28, Y75B8A.31, Y75B8A.33, Y75B8A.41, Y75B8A.7, Y76A2B.10,
Y76B12C.3, Y76B12C.4, Y76B12C.6, Y77E11A.16, Y77E11A.7, Y79H2A.13, Y7A9D.62, Y7A9D.63, Y7A9D.64, Y7A9D.65, Y7A9D.66, Y7A9D.t1, Y7A9D.t2, Y7A9D.t3, Y80D3A.15, Y81G3A.1, Y82E9BR.19, Y82E9BR.26, Y82E9BR.27, Y82E9BR.28, Y82E9BR.3, Y82E9BR.30, Y82E9BR.t1, Y87G2A.1, Y87G2A.16,
Y87G2A.18, Y87G2A.25, Y92H12A.5, Y92H12A.8, Y92H12A.t1, Y92H12BM.1, Y92H12BR.2, Y92H12BR.3, Y94H6A.3, Y94H6A.5, Y97E10AL.4, Y97E10AR.1, Y97E10AR.6, Y97E10C.1, Y97E10C.t1, Y9C9A.111, yars-2, yif-1, yju-2, ymel-1, zak-1, ZC13.1, ZC13.11, ZC190.14, ZC204.13,
ZC204.14, ZC21.10, ZC239.6, ZC247.2, ZC247.6, ZC262.2, ZC328.5, ZC404.1, ZC404.17, ZC410.9, ZC412.12, ZC412.3, ZC412.5, ZC412.t1, ZC412.t2, ZC416.2, ZC434.4, ZC443.3, ZC443.8, ZC449.10, ZC449.t1, ZC455.t1, ZC47.8, ZC477.15, ZC477.3,
ZC477.4, ZC506.1, ZC518.6, ZC518.8, ZC581.9, ZC64.5, ZC8.6, zen-4, zfp-1, zfp-2, zfp-3, zfr-1, zhit-1, zhit-3, zhp-3, zig-1, zig-7, zip-1, zip-12, zip-2, zip-3, zip-4, zip-9, zipt-1, zipt-11,
zipt-2.4, zipt-7.2, zipt-9, ZK1010.10, ZK1055.7, ZK1067.t1, ZK1098.2, ZK1098.3, ZK1127.5, ZK1128.7, ZK1128.9, ZK1236.5, ZK1248.15, ZK1248.19, ZK1248.21, ZK1290.22, ZK1290.5, ZK1307.1, ZK1307.8, ZK1320.11, ZK1320.13, ZK1320.9, ZK1321.4, ZK1321.5, ZK154.4,
ZK154.5, ZK154.6, ZK154.8, ZK154.t3, ZK154.t5, ZK20.10, ZK20.8, ZK20.9, ZK228.3, ZK228.t1, ZK265.10, ZK265.11, ZK285.2, ZK287.11, ZK287.12, ZK287.7, ZK377.13, ZK418.10, ZK418.2, ZK418.5, ZK470.2, ZK484.10, ZK484.6, ZK484.9, ZK512.11,
ZK512.2, ZK512.4, ZK512.8, ZK524.4, ZK54.3, ZK546.18, ZK546.19, ZK546.2, ZK546.20, ZK546.5, ZK563.8, ZK563.t1, ZK593.13, ZK593.14, ZK6.8, ZK617.11, ZK617.18, ZK617.8, ZK622.1, ZK622.4, ZK622.6, ZK622.8, ZK622.t1, ZK632.10, ZK632.11,
ZK632.16, ZK632.2, ZK632.4, ZK632.9, ZK637.12, ZK637.14, ZK637.6, ZK643.2, ZK643.5, ZK643.9, ZK652.15, ZK678.11, ZK678.t1, ZK678.t2, ZK678.t5, ZK686.2, ZK688.10, ZK688.5, ZK688.7, ZK697.16, ZK783.8, ZK783.t1, ZK792.10, ZK795.2, ZK795.3,
ZK809.11, ZK809.12, ZK809.14, ZK809.5, ZK816.3, ZK816.8, ZK816.9, ZK822.t1, ZK829.13, ZK829.7, ZK858.6, ZK892.3, ZK899.1, ZK899.10, ZK899.9, ZK899.t1, ZK909.3, ZK945.12, ZK945.13, ZK970.10, ZK970.11, ZK973.1, ZK973.11, ZK973.15, ZK973.23,
ZK973.8, ZK994.7, ZK994.t2, znf-207, znf-598, znf-706, znfx-1, zoo-1, ztf-13, ztf-17, ztf-3, ztf-7, ztf-9, zwl-1, zyg-1, zyg-11, zyg-8, zyg-9

Factor: lsy-2 (Zinc finger protein lsy-2)
